Organism: Caenorhabditis elegans
Source: Alliance of Genome Resources disease annotations
Evidence codes: IEA electronic annotation

Associated genes (36):
- R193.2 (VWFA domain-containing protein): implicated via orthology, IEA based on COL6A5 (Hsa)
- Y39G8B.1 (NADP-dependent oxidoreductase domain-containing protein): implicated via orthology, IEA based on Akr1b1 (Rno)
- C32B5.7 (Peptidase C1A papain C-terminal domain-containing protein): implicated via orthology, IEA based on CTSS (Hsa)
- elt-1 (GATA-type domain-containing protein;Transcription factor elt-1): marker via orthology, IEA based on Gata3 (Rno)
- ZC443.1 (NADP-dependent oxidoreductase domain-containing protein): implicated via orthology, IEA based on Akr1b1 (Rno)
- rme-4 (UDENN domain-containing protein): implicated via orthology, IEA based on DENND1B (Hsa)
- nhr-23 (Nuclear hormone receptor family member nhr-23): implicated via orthology, IEA based on RORA (Hsa)
- let-23 (Receptor tyrosine-protein kinase let-23;receptor protein-tyrosine kinase): implicated via orthology, IEA based on EGFR (Hsa)
- Y45G12C.3 (GST N-terminal domain-containing protein): implicated via orthology, IEA based on GSTP1 (Hsa)
- ptp-3 (Tyrosine-protein phosphatase Lar-like;protein-tyrosine-phosphatase): implicated via orthology, IEA based on PTPRD (Hsa)
- srp-2 (Serpin domain-containing protein): implicated via orthology, IEA based on AGT (Hsa) | marker via orthology, IEA based on AGT (Hsa)
- F56A4.4 (GST N-terminal domain-containing protein): implicated via orthology, IEA based on GSTP1 (Hsa)
- haf-8 (HAlF transporter (PGP related)): implicated via orthology, IEA based on TAP1 (Hsa)
- cht-1 (putative endochitinase): implicated via orthology, IEA based on CHIT1 (Hsa)
- exc-15 (NADP-dependent oxidoreductase domain-containing protein): implicated via orthology, IEA based on Akr1b1 (Rno)
- Y39G8B.2 (NADP-dependent oxidoreductase domain-containing protein): implicated via orthology, IEA based on Akr1b1 (Rno)
- srp-6 (Serpin domain-containing protein): implicated via orthology, IEA based on AGT (Hsa) | marker via orthology, IEA based on AGT (Hsa)
- let-756 (Protein let-756): implicated via orthology, IEA based on FGF2 (Hsa)
- srp-7 (Serpin domain-containing protein): implicated via orthology, IEA based on AGT (Hsa) | marker via orthology, IEA based on AGT (Hsa)
- dhod-1 (Dihydroorotate dehydrogenase (quinone), mitochondrial): implicated via orthology, IEA based on Dhodh (Rno)
- haf-7 (HAlF transporter (PGP related)): implicated via orthology, IEA based on TAP1 (Hsa)
- gst-25 (Glutathione S-transferase): implicated via orthology, IEA based on GSTP1 (Hsa)
- srp-8 (Serpin domain-containing protein): implicated via orthology, IEA based on AGT (Hsa) | marker via orthology, IEA based on AGT (Hsa)
- klp-20 (Kinesin-like protein klp-20): implicated via orthology, IEA based on KIF3A (Hsa)
- gst-10 (Glutathione S-transferase P 10;glutathione transferase): implicated via orthology, IEA based on GSTM1 (Hsa), GSTP1 (Hsa)
- C29A12.6 (VWFA domain-containing protein): implicated via orthology, IEA based on COL6A5 (Hsa)
- F56A4.3 (GST N-terminal domain-containing protein): implicated via orthology, IEA based on GSTP1 (Hsa)
- acn-1 (Inactive angiotensin-converting enzyme-related protein): implicated via orthology, IEA based on ACE (Hsa)
- gst-1 (Glutathione S-transferase P): implicated via orthology, IEA based on GSTP1 (Hsa)
- argn-1 (Arginase): implicated via orthology, IEA based on ARG1 (Hsa), ARG2 (Hsa)
- gst-23 (Glutathione S-transferase): implicated via orthology, IEA based on GSTM1 (Hsa), GSTP1 (Hsa)
- gst-41 (glutathione transferase): implicated via orthology, IEA based on GSTP1 (Hsa)
- mif-1 (L-dopachrome isomerase): implicated via orthology, IEA based on MIF (Hsa)
- xpc-1 (XPC (Xeroderma Pigmentosum group C) DNA repair gene homolog): implicated via orthology, IEA based on XPC (Hsa)
- C56G3.2 (NADP-dependent oxidoreductase domain-containing protein): implicated via orthology, IEA based on Akr1b1 (Rno)
- C07D8.6 (NADP-dependent oxidoreductase domain-containing protein): implicated via orthology, IEA based on Akr1b1 (Rno)

Further genes annotated to more specific terms (258):
acr-8, acs-17, acs-4, acy-1, adah-1, adh-5, adm-2, adm-4, ador-1, B0205.4, C02D5.4, C03H5.4, C05C9.1, C06E8.5, C06G1.1, C28G1.6, C45B11.6, C55C3.1, cah-1, cah-2, cdh-8, ced-3, ced-9, cha-1, chil-11,
chil-13, chil-15, chil-17, chil-18, chil-2, chil-23, chil-24, chil-8, cho-1, clec-196, clp-1, clp-3, clp-4, clp-6, clp-7, cmtr-1, cnp-2, csp-1, csp-2, ctl-1, ctl-2, ctl-3, cyn-1, cyn-2, cyn-3,
cyn-7, cyp-14A2, cyp-14A3, cyp-14A5, cyp-23A1, cyp-33A1, cyp-33B1, cyp-33C1, cyp-33C11, cyp-33C12, cyp-33C2, cyp-33C3, cyp-33C4, cyp-33C5, cyp-33C6, cyp-33C7, cyp-33C8, cyp-33C9, cyp-33D1, cyp-33D3, cyp-33E1, cyp-33E2, cyp-34A1, cyp-34A10, cyp-34A2,
cyp-34A5, cyp-34A6, cyp-34A7, cyp-34A8, cyp-34A9, cyp-35A1, cyp-35A2, cyp-35A3, cyp-35A4, cyp-35A5, cyp-35B1, cyp-35B2, cyp-35B3, cyp-35C1, cyp-35D1, cyp-36A1, cyp-44A1, dach-1, daf-12, dpf-1, egl-4, egrh-1, egrh-2, elpc-1, ercc-1,
F01G10.10, F25D1.3, F43C11.8, F46A8.3, F46H5.4, F49F1.11, F49F1.18, F49F1.9, frm-7, gar-3, gnrr-4, gop-1, gst-11, gst-12, gst-13, gst-14, gst-15, gst-16, gst-17, gst-18, gst-19, gst-2, gst-20, gst-21, gst-22,
gst-24, gst-26, gst-27, gst-28, gst-29, gst-3, gst-30, gst-31, gst-32, gst-33, gst-34, gst-35, gst-37, gst-38, gst-39, gst-4, gst-44, gst-5, gst-6, gst-7, gst-8, gst-9, gsto-1, gsto-2, gsto-3,
hda-1, hda-3, hmgr-1, hmp-1, hsp-1, itr-1, K03B8.6, K05F1.6, lec-10, lec-6, lec-7, lec-8, lec-9, ltah-1.1, ltah-1.2, mec-6, mlt-11, mlt-7, mod-5, mthf-1, nfki-1, nhr-141, nhr-168, nhr-48, ocr-1,
ocr-2, ocr-4, oct-1, osm-9, paf-1, paf-2, parp-1, pat-3, pde-4, pgap-3, pgp-1, pgp-12, pgp-14, pgp-2, pgp-3, pgp-4, pgp-5, pgp-6, pgp-7, pgp-8, pgp-9, pik-1, pinn-1, plc-3, poml-2,
poml-3, poml-4, prmt-1, prmt-5, ptpn-22, pvf-1, rcs-1, rep-1, rho-1, rnt-1, ser-5, sex-1, skn-1, sknr-1, skpo-1, skpo-2, slx-1, sma-6, sma-9, smp-1, soc-2, sod-2, sod-3, src-1, src-2,
sta-1, sti-1, svh-5, T19C3.5, T22F3.12, tap-1, tbx-33, tkr-1, tkr-2, tns-1, trpa-1, unc-17, unc-38, unc-63, ver-1, ver-3, ver-4, W01A11.1, W01C8.5, Y45F10D.7, Y46B2A.3, ZC513.2, ZK1240.1, ZK1240.2, ZK1240.3,
ZK1240.9, ZK287.4, zmp-2, zmp-3, zmp-5, zmp-6, ztf-16, zyx-1

Disease: allergic disease
An immune system disease that is an exaggerated immune response to allergens, such as insect venom, dust mites, pollen, pet dander, drugs or some foods.
Identifier: DOID:1205
Synonyms: allergic hypersensitivity disease; allergic reaction; allergic reactions; allergies; allergy; atopy
Parent terms: is a immune system disease
Child terms with annotated genes: erythema multiforme (3); drug allergy (56); Sweet syndrome (9); extrinsic asthma (50); pleural tuberculosis (2); aspergillosis (49); hypersensitivity reaction type III disease (16); Delayed Hypersensitivity (39); Immediate Hypersensitivity (275); Environmental Illness (38)
